# TG(18:2(9Z,12Z)/20:1(11Z)/20:4(5Z,8Z,11Z,14Z))[iso6]

Organism: Homo sapiens
Source: Harmonizome dataset HMDB Metabolites of Enzymes
Set type: metabolite
Association: protein-metabolite associations by manual literature curation
Measurement: association by literature curation

Genes (30):
- APOC2 (apolipoprotein C2)
- CEL (carboxyl ester lipase)
- CES1 (carboxylesterase 1)
- CPT1A (carnitine palmitoyltransferase 1A)
- CPT1B (carnitine palmitoyltransferase 1B)
- CPT2 (carnitine palmitoyltransferase 2)
- DGAT1 (diacylglycerol O-acyltransferase 1)
- DGAT2 (diacylglycerol O-acyltransferase 2)
- GPAT3 (glycerol-3-phosphate acyltransferase 3)
- LIPA (lipase A, lysosomal acid type)
- LIPC (lipase C, hepatic type)
- LIPE (lipase E, hormone sensitive type)
- LIPF (lipase F, gastric type)
- LIPG (lipase G, endothelial type)
- LPL (lipoprotein lipase)
- MGLL (monoglyceride lipase)
- MOGAT1 (monoacylglycerol O-acyltransferase 1)
- MOGAT2 (monoacylglycerol O-acyltransferase 2)
- MOGAT3 (monoacylglycerol O-acyltransferase 3)
- MTTP (microsomal triglyceride transfer protein)
- P4HB (prolyl 4-hydroxylase subunit beta)
- PLB1 (phospholipase B1)
- PLIN4 (perilipin 4)
- PNLIP (pancreatic lipase)
- PNLIPRP1 (pancreatic lipase related protein 1)
- PNLIPRP2 (pancreatic lipase related protein 2 (gene/pseudogene))
- PNLIPRP3 (pancreatic lipase related protein 3)
- PNPLA2 (patatin like domain 2, triacylglycerol lipase)
- PNPLA3 (patatin like domain 3, 1-acylglycerol-3-phosphate O-acyltransferase)
- PNPLA4 (patatin like domain 4, phospholipase and triacylglycerol lipase)

Link: http://www.hmdb.ca/metabolites/HMDB05471
